microRNA set: GO0001578 microtubule bundle formation
Species: Rattus norvegicus
Database: miEAA, miRWalk GO mature

microRNAs (2):
rno-miR-26a-5p, rno-miR-206-3p
